Gene set: labile
Organism: Homo sapiens
Source: Harmonizome dataset GeneRIF Biological Term Annotations
Set type: biological term
Association: gene-biological term associations from literature-supported statements describing functions of genes
Measurement: association by literature curation

Genes (22):
- IGF1 (insulin like growth factor 1)
- TNF (tumor necrosis factor)
- PXN (paxillin)
- SLC40A1 (solute carrier family 40 member 1)
- IGFALS (insulin like growth factor binding protein acid labile subunit)
- AZIN2 (antizyme inhibitor 2)
- IL2RG (interleukin 2 receptor subunit gamma)
- AGT (angiotensinogen)
- IL2 (interleukin 2)
- USP9X (ubiquitin specific peptidase 9 X-linked)
- A2M (alpha-2-macroglobulin)
- MCL1 (MCL1 apoptosis regulator, BCL2 family member)
- ADAMTS13 (ADAM metallopeptidase with thrombospondin type 1 motif 13)
- MPO (myeloperoxidase)
- HAMP (hepcidin antimicrobial peptide)
- MAPK8 (mitogen-activated protein kinase 8)
- ITCH (itchy E3 ubiquitin protein ligase)
- PAH (phenylalanine hydroxylase)
- SOD1 (superoxide dismutase 1)
- KHSRP (KH-type splicing regulatory protein)
- RAP1A (RAP1A, member of RAS oncogene family)
- APP (amyloid beta precursor protein)
